NEURODEVELOPMENTAL DISORDER WITH SEIZURES, HYPOTONIA, AND BRAIN IMAGING ABNORMALITIES
Homo sapiens, Rat Genome Database disease ontology annotations

An autosomal recessive neurodevelopmental disorder characterized by global developmental delay, severe to profound intellectual impairment, early-onset refractory seizures, hypotonia, failure to thrive, and progressive microcephaly. Brain imaging shows cerebral atrophy, thin corpus callosum, and myelination defects.

Identifier: DOID:9005055
Synonyms: GRM7-related condition; NEDSHBA
Parent terms: is a epilepsy; is a Neurodevelopmental Disorders; is a Muscle Hypotonia; is a Nervous System Malformations
Evidence codes: IAGP association of genotype and phenotype

Genes annotated directly (1):
- GRM7 (glutamate metabotropic receptor 7): IAGP from ClinVar; IAGP from OMIM; IAGP from ClinVar PMID:25741868; 1 more
